SERPIND1
Homo sapiens, Harmonizome dataset Pathway Commons Protein-Protein Interactions

serpin peptidase inhibitor, clade D (heparin cofactor), member 1. The product encoded by this gene is a serine proteinase inhibitor which rapidly inhibits thrombin in the presence of dermatan sulfate or heparin. The gene contains five exons and four introns. This protein shares homology with antithrombin III and other members of the alpha 1-antitrypsin superfamily. Mutations in this gene are associated with heparin cofactor II deficiency. [provided by RefSeq, Jul 2008] (NCBI Entrez Gene Database, 3053)

Link: http://www.ncbi.nlm.nih.gov/gene/3053
Set type: interacting protein
Association: protein-protein associations from low-throughput or high-throughput protein-protein interaction data
Measurement: association by data aggregation

Genes (130):
A1BG, A2M, ADRA1B, AHSG, ALB, AMBP, AOAH, APOA1, APOA2, APOA4, APOC1, APOC2, APOC3, APOE, APOM, APP, ARMC2, ASPM, C1R, C1S, C3, C4A, C4BPA, C4BPB, C6,
C9, CACNA2D2, CD5L, CDH12, CFB, CFH, CHMP4C, CKAP2, CLU, COL6A6, CP, CTR9, CTSG, ELANE, ELN, EPYC, F11, F13A1, F13B, F2, F5, F8, FASN, FGA, FGB,
FGFR1, FGG, FN1, GC, GDF10, GP1BA, GP1BB, GP5, GP9, GTPBP3, HBA2, HNF4A, HRG, ICAM4, IGHA1, IGHG1, IGHG2, IGKC, IGLC1, IGLL1, ITIH1, ITIH2, ITIH4, KIAA0753, KIRREL1,
KLK3, KNG1, KRT1, KRT10, KRT14, KRT16, KRT5, KRT6A, KRT7, KRT72, KRT9, LBP, LTBP4, LUM, MTREX, NUP214, OPTN, OR8D2, PAPPA, PARD3, PDPK1, PLG, PNMA1, PNMA2, PON1,
PROS1, PRSS3, QTRT2, RFX7, RTKN2, RYR1, SAA2, SAA4, SCAF1, SERPINA1, SERTAD3, SETDB2, SETX, SHBG, SLC48A1, SLC6A9, SPEF2, SPTLC2, TBC1D19, TF, TGM4, TIAM1, TNS3, TRIM33, TTN,
TTR, UNC79, UPF1, VTN, VWF
